Gene set: Ovarian cancer
Species: Homo sapiens
Database: Enrichr library Jensen DISEASES
Set type: genes associated with a disease
Resource: http://diseases.jensenlab.org/

Genes (51):
- RYR2 (ryanodine receptor 2)
- GNAS (GNAS complex locus)
- FBXW7 (F-box and WD repeat domain containing 7)
- BRCA1 (BRCA1 DNA repair associated)
- AHNAK (AHNAK nucleoprotein)
- HYDIN (HYDIN axonemal central pair apparatus protein)
- KIT (KIT proto-oncogene, receptor tyrosine kinase)
- PTEN (phosphatase and tensin homolog)
- ANKLE1 (ankyrin repeat and LEM domain containing 1)
- MYO3A (myosin IIIA)
- LUZP2 (leucine zipper protein 2)
- HOXD3 (homeobox D3)
- SKAP1 (src kinase associated phosphoprotein 1)
- HMCN1 (hemicentin 1)
- WNT4 (Wnt family member 4)
- BRCA2 (BRCA2 DNA repair associated)
- PPP2R1A (protein phosphatase 2 scaffold subunit Aalpha)
- CDKN2A (cyclin dependent kinase inhibitor 2A)
- TENM1 (teneurin transmembrane protein 1)
- BRAF (B-Raf proto-oncogene, serine/threonine kinase)
- CTNNB1 (catenin beta 1)
- TP53 (tumor protein p53)
- APOB (apolipoprotein B)
- CSMD3 (CUB and Sushi multiple domains 3)
- MUC17 (mucin 17, cell surface associated)
- LRP1B (LDL receptor related protein 1B)
- BNC2 (basonuclin zinc finger protein 2)
- CREBBP (CREB binding lysine acetyltransferase)
- TIPARP (TCDD inducible poly(ADP-ribose) polymerase)
- LRP2 (LDL receptor related protein 2)
- CHEK2 (checkpoint kinase 2)
- DST (dystonin)
- PKHD1 (PKHD1 ciliary IPT domain containing fibrocystin/polyductin)
- FOXL2 (forkhead box L2)
- DNAH5 (dynein axonemal heavy chain 5)
- NF1 (neurofibromin 1)
- MACF1 (microtubule actin crosslinking factor 1)
- BABAM1 (BRISC and BRCA1 A complex member 1)
- HNF1B (HNF1 homeobox B)
- DNAH3 (dynein axonemal heavy chain 3)
- TTN (titin)
- RYR1 (ryanodine receptor 1)
- MUC16 (mucin 16, cell surface associated)
- ARID1A (AT-rich interaction domain 1A)
- LRRK2 (leucine rich repeat kinase 2)
- FLG2 (filaggrin 2)
- LRRC7 (leucine rich repeat containing 7)
- FAT1 (FAT atypical cadherin 1)
- USH2A (usherin)
- CHMP4C (charged multivesicular body protein 4C)
- MLLT10 (MLLT10 histone lysine methyltransferase DOT1L cofactor)
